Organism: Homo sapiens
Source: Alliance of Genome Resources disease annotations
Evidence codes: IAGP association of genotype and phenotype; IEA electronic annotation

Associated genes (3):
- DICER1 (dicer 1, ribonuclease III): implicated, IAGP PMID:19556464
- YY1 (YY1 transcription factor): implicated via orthology, IEA based on Yy1 (Mmu)
- FGF9 (fibroblast growth factor 9): implicated via orthology, IEA based on Fgf9 (Mmu)

Disease: pleuropulmonary blastoma
A pulmonary blastoma that derives from the lung or pleural cavity.
Identifier: DOID:4769
Synonyms: DICER1-RELATED PLEUROPULMONARY BLASTOMA CANCER PREDISPOSITION SYNDROME; PPB; PPB familial tumor and dysplasia syndrome; PPBFTDS
Parent terms: is a pulmonary blastoma
